Organism: Homo sapiens
Source: ChEA3 tissue library, brain
Content: genes co-expressed with the factor in samples of this tissue

Co-expressed genes (300):
HMCN1, PRRX1, AGTR2, ADGRA2, ALX4, COL3A1, SIX2, COL5A2, EMILIN1, MEOX2, E2F6P2, IGFL1, COL14A1, HLA-DRB8, COL1A2, MYH1, BGN, EDNRA, TNMD, COL25A1, ECEL1, KRT5, SMR3B, PRSS56, ACTG1P12,
COL8A2, CDH11, RP11-646J21.7, RARG, NYNRIN, FBLN2, MYH2, FBN3, VCAN, NPR3, SPIC, COL26A1, OLFML2B, MGP, KCNK16, MXRA5, TWIST1, OR4A1P, TNNI2, VEGFD, COL23A1, INSRR, CXCL12, RP1-241P17.7, SPRR1A,
HOXD13, MYH4, ISLR, MTND5P5, SVEP1, COL16A1, TNNC2, DCHS1, IL11RA, HMX1, SERTAD4, RP11-552J9.1, FXYD6P1, PCOLCE, HSPA12B, MME, SERPINH1, P4HB, CD248, RRBP1, FBN1, XPNPEP2, AVP, MEGF6, MAB21L2,
TBC1D2B, TNN, FSTL1, DDR2, PRRX2, COL5A1, MDFI, INPPL1, SULF2, FKBP10, PTK7, RP11-646I19.1, C1QTNF8, GLT8D2, FAT4, CHRND, PKDCC, PXDN, LTBP4, COL21A1, NID1, TNFAIP3, GRP, COL12A1, SEMA3F,
SCARF2, CUZD1, LAMB1, PEAR1, DCN, ADAMTS2, ASPN, ADAMTS10, PRSS12, ADAMTS7, UCN3, DES, AARD, MMP23A, PCSK9, HOXC12, ST14, SEC61A1, KIRREL1, CALR, DACT1, TWIST2, BOC, CNTFR, IGSF3,
SFRP1, ACP5, RP11-543E8.2, S100A2, THAP12P4, SOSTDC1, PDIA3, CACNA1G, CKM, CAPN6, EPHB4, IRF6, FBLN1, COL1A1, RP11-468E2.6, FBN2, EHF, FABP3P2, MEMO1P4, S1PR3, TMEM100, CARTPT, SND1, YBX2, RP11-759L5.2,
CDC42EP5, CUL7, SH3PXD2B, PPIB, RP11-495P10.9, GANAB, MAB21L1, KIF26B, U82695.9, TRIM28, TGFB3, MARVELD1, SLC39A7, FLNB, NFATC4, RP11-648L3.1, ADAM33, PDGFRB, DBN1, RP11-30M20.1, PTH1R, FCGR3B, INHBA, IGBP1P3, DNM1P33,
FSCN1, TEAD2, MYOD1, CTLA4, TIMP2, IGSF23, TMEM26, PYCR1, WFIKKN2, EPHB3, IGFBP5, IGFBP4, TRIM29, MMP14, PCDH18, KIF26A, HOXA10, TTYH3, TIMP3, SEPTIN9, ADAMTSL1, SIX1, FGFR1, P4HA3, RP3-525L6.2,
MS4A8, WIF1, TNNT3, IGFBP2, RP1-192P9.1, CKAP4, ABL1, S100A4, CPXM1, ROBO1, JUP, LDB1, SLC22A3, NUMA1, OR4A44P, NTN3, SEC24D, FAT1, HDLBP, REN, FGF21, PCDHGA3, PRR15L, MTND5P10, OLFML1,
TNRC18, P3H3, COL6A2, RP13-75G22.1, ELN, VDAC1P2, MKX, CD276, PRKCSH, SERINC2, MAST2, AFAP1, EMILIN3, LA16C-60G3.8, SFRP2, CLMP, ARHGEF5, KRT23, CPSF1, ADRA1D, CTB-60B18.23, KDF1, BAG6, KRT19, LAMA4,
ARFGAP1, ZNF469, MFAP4, CLDN3, DSG3, CACNA1H, EBF3, MRC2, SHC1, ANGPT1, LAPTM4A, SPARC, CTNNB1, GPC4, ROR2, NAALADL1, GOLGA2P7, COL11A1, RPN1, KRT8P8, FZD1, HEPH, FOSL1P1, GPRIN2, HMGA2,
HSP90B1, IRAK1, EFNA2, COL2A1, P3H1, ISY1-RAB43, KANK2, ASB10, PDLIM7, AKT1, NOTCH3, SNAI2, SURF4, HORMAD1, GAA, FADS2, THAP12P6, SPINT1, MTA2, MAPKAPK2, LRP5, LMNB2, CD86, RPSAP25, CNOT12

Transcription factor: BARX1 (BARX homeobox 1)
